GO term: AP-5 adaptor complex
Species: Danio rerio
Database: Gene Ontology annotations
Description: An AP-type membrane coat adaptor complex that in humans consists of beta5, zeta, mu5 and sigma5 subunits and is found associated with membranes in the endosomes; it is not clear whether AP-5 forms clathrin coats in vivo.
Identifier: GO:0044599
Synonyms: adaptor protein-5 adaptor complex
Parent terms: is a AP-type membrane coat adaptor complex
Aspect: cellular component
Evidence codes: IEA electronic annotation

Genes annotated directly (1):
- ap5z1 (adaptor related protein complex 5 subunit zeta 1): part of, IEA
